decreased protein kinase activity during cellular response to UV
Schizosaccharomyces pombe, PomBase single-locus phenotype annotations

A molecular function phenotype in which the observed rate of a protein kinase activity is decreased during a cellular response to ultraviolet light.

Identifier: FYPO:0005198
Synonyms: decreased protein kinase activity during cellular response to ultraviolet light; reduced protein kinase activity during cellular response to UV
Parent terms: is a decreased protein kinase activity

Genes whose perturbation gives this phenotype (1):
- crb2 (DNA repair protein): crb2deltaC (partial_amino_acid_deletion, Overexpression, Enzyme assay data) PMID:14739927; crb2deltaC (partial_amino_acid_deletion, Not assayed or wild type, Enzyme assay data) PMID:14739927
